Organism: Homo sapiens
Source: Harmonizome dataset DisGeNET Gene-Disease Associations
Set type: disease
Association: gene-disease associations curated from genetic association studies
Measurement: genetic association by data aggregation from genome-wide association and other genetic association studies

Genes (35):
- A2ML1 (alpha-2-macroglobulin like 1)
- ARHGAP31 (Rho GTPase activating protein 31)
- BCL11B (BCL11 transcription factor B)
- BRAF (B-Raf proto-oncogene, serine/threonine kinase)
- CCNQ (cyclin Q)
- CLCN7 (Cl-/H+ antiporter 7)
- DYRK1A (dual specificity tyrosine phosphorylation regulated kinase 1A)
- ELN (elastin)
- GATA4 (GATA binding protein 4)
- GATA6 (GATA binding protein 6)
- GPC6 (glypican 6)
- KAT6B (lysine acetyltransferase 6B)
- KRAS (KRas proto-oncogene, GTPase)
- LTBP4 (latent transforming growth factor beta binding protein 4)
- LZTR1 (leucine zipper like post translational regulator 1)
- MGP (matrix Gla protein)
- MRAS (muscle RAS oncogene homolog)
- NAA10 (N-alpha-acetyltransferase 10, NatA catalytic subunit)
- NRAS (NRAS proto-oncogene, GTPase)
- POLA1 (DNA polymerase alpha 1, catalytic subunit)
- PTPN11 (protein tyrosine phosphatase non-receptor type 11)
- RAF1 (Raf-1 proto-oncogene, serine/threonine kinase)
- RASA2 (RAS p21 protein activator 2)
- RIT1 (Ras like without CAAX 1)
- RPL10 (ribosomal protein L10)
- RRAS (RAS related)
- SLC2A10 (solute carrier family 2 member 10)
- SNX10 (sorting nexin 10)
- SOS1 (SOS Ras/Rac guanine nucleotide exchange factor 1)
- SOS2 (SOS Ras/Rho guanine nucleotide exchange factor 2)
- TCIRG1 (T cell immune regulator 1, ATPase H+ transporting V0 subunit a3)
- TNFSF11 (TNF superfamily member 11)
- WNT4 (Wnt family member 4)
- WRN (WRN RecQ like helicase)
- ZEB2 (zinc finger E-box binding homeobox 2)

Gene list: Pulmonary Artery Stenosis
An abnormal narrowing or constriction of the pulmonary artery, in the main pulmonary artery and/or in the left or right pulmonary artery branches. (Human Phenotype Ontology, HP_0004415)
Link: https://www.disgenet.org/browser/0/1/0/C0238397
